Organism: Homo sapiens
Source: Enrichr library Rummagene transcription factors
Set type: gene sets mined from supplementary tables of open-access papers
Resource: https://rummagene.com/

Genes (23):
- AGPAT1 (1-acylglycerol-3-phosphate O-acyltransferase 1)
- AHSP (alpha hemoglobin stabilizing protein)
- BCL11A (BCL11 transcription factor A)
- BCL11B (BCL11 transcription factor B)
- CDO1 (cysteine dioxygenase type 1)
- DEGS1 (delta 4-desaturase, sphingolipid 1)
- ENPP4 (ectonucleotide pyrophosphatase/phosphodiesterase 4)
- FADS1 (fatty acid desaturase 1)
- FBXO15 (F-box protein 15)
- GBA2 (glucosylceramidase beta 2)
- HECTD2 (HECT domain E3 ubiquitin protein ligase 2)
- HMGCS1 (3-hydroxy-3-methylglutaryl-CoA synthase 1)
- HS6ST1 (heparan sulfate 6-O-sulfotransferase 1)
- ID3 (inhibitor of DNA binding 3)
- MPPED2 (metallophosphoesterase domain containing 2)
- NDST3 (N-deacetylase and N-sulfotransferase 3)
- NT5E (5'-nucleotidase ecto)
- P2RX5 (purinergic receptor P2X 5)
- PEX2 (peroxisomal biogenesis factor 2)
- PIGV (phosphatidylinositol glycan anchor biosynthesis class V)
- PPAN (peter pan homolog)
- PPAN-P2RY11 (PPAN-P2RY11 readthrough)
- RUNX1 (RUNX family transcription factor 1)

Set: PMC3563981-cddis2012193x3.pdf-1-NFE2L3 NFE2L3
Study: PMC3563981
